# NCAPD2

Organism: Homo sapiens
Source: Harmonizome dataset Pathway Commons Protein-Protein Interactions
Set type: interacting protein
Association: protein-protein associations from low-throughput or high-throughput protein-protein interaction data
Measurement: association by data aggregation

non-SMC condensin I complex, subunit D2.  (NCBI Entrez Gene Database, 9918)

Genes (729):
DRG1, PWP1, INTS3, MYO15B, ITPK1, TRIM28, USO1, GATAD2B, GTF3C2, RXRB, EFTUD2, TLN2, RPL22, SNUPN, ILF2, XRCC6, DIDO1, TUBGCP3, CCNB2, RBM45, ZNF638, NUDC, RBBP5, AFG2A, SNRPE,
CSNK2A2, CCT2, BABAM1, FLNC, SF3A1, KDM1A, ERAL1, RAD21, KHDRBS1, UBE2N, EHMT1, PTBP2, SEC23A, PUM2, FUS, ACTL6A, SEC31B, CCT6A, NUDT21, RACGAP1, NCAPH, RFX5, CARD10, USP39, PKP3,
SRSF11, PRPF40A, NCOR1, DYNC1LI2, MLH1, TUBB3, ARGLU1, PFKP, STAG2, SEC23B, TUBGCP4, GNB3, DHX9, PSMD2, PTBP1, NR2F6, TCP1, NR2C2, SNAPC4, PSMD3, CNOT12, ANXA7, STAG1, PNPT1, SETX,
KIF4A, UGDH, HNF4A, TSG101, SOX2, RIOK1, POLD1, ZBTB7C, SIN3A, YBX3, PRKAG1, DDX19B, SMARCE1, TWF1, SYMPK, NR2F2, GTF3C3, BZW1, KPNA2, NCAPG, CCT7, COPG2, SRSF7, TAOK1, HSP90B1,
PELP1, HNRNPR, U2AF2, MATR3, NUP93, PHGDH, PIK3R4, RNF17, ACTB, ARFIP1, PFKM, NUF2, ATM, FANCD2, KIF21A, PSMD13, FASN, DCTN2, MAP2K5, POLR3E, COPB1, YY1, RNF32-DT, ATRX, DDX46,
SRP72, SREK1, LUC7L2, AP3B1, PARP4, TMOD3, CDC27, SMARCD1, SNRNP40, CCT5, RTCB, ARF5, CLINT1, TUBA1C, GTF3C1, ARAP1, PAXIP1, SEPTIN9, GEMIN6, SF3A3, SNX2, BCLAF1, HNRNPM, SUMO1, RFX1,
SQSTM1, ILF3, PPFIA1, IPO9, NUP107, ECT2, GSPT1, DNM2, TAF12, CHD8, CTNND1, TBL1XR1, ARF4, PRPF3, KMT2D, EIF2S1, DDX19A, SNRPB2, EIF2D, PAK1, KIF11, PCBP1, HNRNPA3, SUGT1, IPO7,
CNOT1, TLN1, VPS51, ANAPC2, BRD4, PSTPIP2, YLPM1, TUBA4A, AFG2B, PKN2, RBM15, EWSR1, DMAP1, SCAF8, DDX42, MVP, HSPD1, SRSF3, PRPF19, RAE1, PSMC3, ENAH, ARHGEF2, IQGAP1, CHD4,
MORF4L2, SEH1L, DNAJA1, RFC4, PARVA, NONO, INTS13, RPL7A, FEN1, RAD50, EIF2S3, DDX6, PDLIM7, AHNAK, GATAD2A, NBN, PSMD1, TTF2, MED4, CDKN2AIP, AKAP8, CPSF4, KIFBP, GRN, RBM39,
BRD8, PSMD12, HBS1L, ZC3HC1, COPA, VASP, SCRIB, NUP153, TMPO, CHEK1, XPO5, HLTF, HSP90AB1, CDK3, ABCF3, FERMT1, EHD4, SF3B3, ARCN1, HNRNPU, DYNC1LI1, ADNP, TXNL1, NEK6, PSMC4,
PABPC4, NIBAN2, PLEC, BZW2, RBM17, RABEP1, UMPS, HNRNPC, RFC2, NFIC, EIF2S2, RPL19, KTI12, SNW1, SHOC2, HSPA8, ARFGEF2, SMC3, SBF1, UBE2S, RUVBL1, CAPG, EXOSC6, SF3B1, COPS3,
DIAPH3, ELF2, EIF4A3, EXOC1, BUB1B, UBL4A, RPL13, THAP1, MSH6, TUBB4B, SRSF6, NSUN5, HTATSF1, HNRNPAB, SFI1, COPG1, MEA1, SRRM2, HNRNPA0, KPNB1, STAT3, NSF, SMARCC1, TIAL1, RFC5,
SNRPD1, PRPF8, CPSF7, RPL12, PCBP2, ANLN, RPS6KB2, TAF15, TUBGCP2, DEPDC7, MAP2K4, ATP5F1A, MBD3, EIF2B4, SMC1A, HSPA12A, SRSF2, TRUB1, HNRNPH1, IK, CWC15, SNX12, API5, ARID1A, BRD7,
POGZ, CNOT10, EIF3B, KPNA1, ABCF1, OXSR1, CSK, SFPQ, EHD1, SNRPA1, EIF4A2, RAD18, EXOSC10, MSH2, CHD1L, EPPK1, SMARCC2, HIP1R, HSPA1L, ANAPC1, BCAS2, ACIN1, STAB1, RPL3, HAUS7,
FAF1, ERCC1, HSPA6, UBC, MAGEE2, INTS1, NFKB2, DOCK5, BCL7C, HIC2, DDX3X, PGAP1, EPB41L3, BTAF1, NOLC1, RPS25, ANAPC7, RBM14, MORF4L1, TPX2, CPSF3, PNN, GCN1, YWHAE, MAD1L1,
EPS8L2, CDC20, CKAP5, DDX17, PARP1, TRIP12, CCNT1, PABPC1, MDN1, EXOC4, C1QBP, LRRC47, VRK1, SRRM1, TOX4, PLRG1, THRAP3, SNRPA, GNA14, FIP1L1, PPM1D, NACC1, ELP1, BID, INTS6,
CCT3, HUWE1, DNAJC13, PRPF6, NDC80, CSNK2A1, DOCK8, EEF1A1, GTPBP1, DPF2, WDR5, CHERP, RPS18, LAS1L, VPS33B, RING1, WDR18, DYNC1H1, CPNE3, SHROOM3, MLKL, PELO, BLM, PCNT, PABPN1,
SNRPD3, CPSF2, TRRAP, DHX8, SRP68, SSUH2, SRSF4, EIF4G2, OLA1, CPSF1, CUL1, CLP1, SF3B2, PAK4, GNAS, GTPBP4, HNRNPA1, RPL24, CCT8, EEFSEC, SF3B4, EIF3L, USP24, SND1, RUVBL2,
EIF3I, PLK1, WRNIP1, RPLP0, SRSF5, DDX5, CDK1, UBN1, HERC2, GTF3C4, TNPO1, SRP19, SART1, NAT10, CTNNA1, AURKB, CDK12, ACTR2, PSMC2, NRG1, AURKA, MYH9, SF3A2, ANXA11, RPL8,
UNC45A, ROCK2, LDLRAP1, HNRNPA2B1, FANCI, EXOC7, NUP37, NELFCD, SUPT16H, HIRA, GTF2I, GPS2, DCTN1, EDC4, AQR, GAPDH, CAPZA1, PURA, CMYA5, EBNA1BP2, PITPNA, ORC3, HELLS, MAP7, RNF2,
EIF3H, PSMC5, ZNF326, RBBP7, PSMD11, TRIP13, TUBA3E, LENG9, KIF27, GMPS, CDC23, NCOR2, UQCRH, PPP2R1B, COPB2, NUCLEOLIN, SMARCB1, RCOR1, AP1B1, DHX15, FHOD1, RBM10, PICALM, BRD2, HDAC2,
RANGAP1, EXOC2, CDC73, CHD7, KIF2C, ORC2, SMCHD1, UCHL5, U2AF1, RFC3, METTL13, EXOC3, DDB1, SMC4, EIF4A1, POLR2E, SIRT7, BUB1, RAVER1, TUBB, DOCK1, ERCC6L, MED16, ETF1, SYNCRIP,
SRSF1, SUPV3L1, PTBP3, KNL1, STK24, DDX47, MAGED2, CDC16, RPL31, HNRNPF, TRIM21, COPS6, RBM7, DDX21, CHD3, SPEN, FYTTD1, RPL36, POLR1C, SHC1, RALY, RPS19, USP10, VPS36, SMARCA2,
ATP5F1B, GTF3C5, WAPL, DDX39A, GOLGB1, SEPTIN7, PUM1, CCNB1, XRN2, HSPB1, INTS8, CDK9, NELFB, RPL4, PRP4K, VIM, RPS13, EIF3E, YTHDC2, MAP2K7, SNRNP200, RPS5, CAND1, MTA3, DTYMK,
APBB1IP, EIF3G, CTTN, THOC2, MARK2, POLR2A, G3BP2, UBA5, VPS33A, TRAP1, HSPA5, TRMT1L, SMARCAD1, THOC1, DIAPH1, ETV6, DDX41, ILK, DOCK2, HDLBP, CSE1L, BAZ1A, MAP2K2, MELK, GULP1,
NUP155, MYBBP1A, TAF5L, DSP, PARVB, LRRC1, WIZ, ARHGEF1, YEATS4, MED12, HDAC1, FUBP1, TTK, RBMX, CSNK2B, POLE, MTREX, LMNA, RPS14, COPS5, UPF1, TNFAIP2, RBM4, HNRNPK, RIF1,
EIF5B, SPTBN1, USP48, SNRNP70, UBE2M, CLASP1, GSDME, MAP2K3, PDCD6IP, POLR3D, DDX39B, PRCC, KANSL1, DDX23, SMARCA5, NF1, PSMC1, PUF60, RNF130, TAF9, LIMS1, SIRT3, ACTR1A, TUBG1, PPP1CA,
DNM1L, CCT4, CNOT3, PSMC6, MED12L, TANC2, SMC2, HNRNPD, DDX1, SMN2, RBBP4, BUB3, RANBP2, HSP90AA1, RPS3, MRE11, TUFM, PCF11, RPL23A, SENP3, MACF1, ELAVL1, HSPA9, MPP2, UPF2,
SRP54, WDR33, PPP2R1A, TPR, NIPBL, XPO6, BRIX1, LMO7, RPS6KA4, NPM1, CDC5L, EXOC5, ATR, PRKDC, PBRM1, GEMIN4, U2SURP, INTS12, IPO5, MTA2, TUBB1, SPTAN1, SCYL2, CSTF3, LRWD1,
TARDBP, SEC24C, LRRC40, UBE2Q1

Link: http://www.ncbi.nlm.nih.gov/gene/9918
